Organism: Xenopus tropicalis
Source: Alliance of Genome Resources disease annotations
Evidence codes: IEA electronic annotation

Associated genes (1):
- fmo3 (flavin containing dimethylaniline monoxygenase 3): implicated via orthology, IEA based on FMO3 (Hsa)

Disease: trimethylaminuria
An inherited metabolic disorder characterized by the inability to break down trimethylamine and has material basis in homozygous or compound heterozygous mutation in the gene encoding flavin-containing monooxygenase-3 on chromosome 1q24.
Identifier: DOID:0080361
Synonyms: fish malodor syndrome; fish odor syndrome; FMO3-related disorder; FMO3-RELATED DISORDERS; stale fish syndrome; TMAU
Parent terms: is a autosomal recessive disease; is a inherited metabolic disorder
